Organism: Homo sapiens
Source: Gene Ontology annotations
Aspect: biological process
Evidence codes: IDA direct assay; IEA electronic annotation; NAS non-traceable author statement

Genes annotated directly (3):
- JAM2 (junctional adhesion molecule 2): involved in, IDA PMID:12239159
- AZU1 (azurocidin 1): involved in, NAS PMID:11861296
- ITGB2 (integrin subunit beta 2): involved in, IEA

Further genes annotated to more specific terms (33):
ADD2 CCL2 CCR2 CD177 CD99 CX3CL1 CX3CR1 F11R FER GCNT1 GOLPH3 ITGA4 ITGAL ITGB1 ITGB7 JAML LEP MADCAM1 PECAM1 PIK3CD PIK3CG PODXL2 PRTN3 ROCK1 SELE
SELL SELP SELPLG SIRPA SPN TNF VCAM1 XG

GO term: cellular extravasation
The migration of a leukocyte from the blood vessels into the surrounding tissue.
Identifier: GO:0045123
Synonyms: immune cell cellular extravasation; leucocyte cellular extravasation; leukocyte cellular extravasation; transendothelial leukocyte migration
Parent terms: is a leukocyte migration
Child terms with annotated genes: monocyte extravasation (5); leukocyte tethering or rolling (19); leukocyte adhesive activation (2); diapedesis (3); neutrophil extravasation (6); T cell extravasation (5)
